iModulon: BfmR-BfmS iModulon
Species: Acinetobacter baumannii AB5075
Database: iModulonDB, dataset precise139
Regulator: BfmR
Function: Two-component system regulating the pili chaperone-usher assembly system
Category: Virulence
Overlap with the known regulon: precision 100%, recall 100%
Method: independent component analysis of an RNA expression compendium
Expression variance explained: 0.24%

Member genes:
- ABUW_1487: CsuA/B [Function unknown]
- ABUW_1488: CsuA [Function unknown]
- ABUW_1489: CsuB [Function unknown]
- ABUW_1490: CsuC [Cell motility]
- ABUW_1491: CsuD [Cell motility]
- ABUW_1492: CsuE [Function unknown]
